# developmental and epileptic encephalopathy 101

Organism: Homo sapiens
Source: GenCC gene-disease validity submissions

Genes (1):
- GRIN1 (glutamate ionotropic receptor NMDA type subunit 1): strong (autosomal recessive, Labcorp Genetics (formerly Invitae)) PMID:26350515 PMID:27164704

Identifier: MONDO:0030727
